# MORIMOTO-RYU-MALICDAN NEUROMUSCULAR SYNDROME

Organism: Homo sapiens
Source: Rat Genome Database disease ontology annotations
Evidence codes: IAGP association of genotype and phenotype

This disease is characterized by incoordination and muscle weakness, hearing impairment, and decreased body weight.

Genes annotated directly (1):
- RFC4 (replication factor C subunit 4): IAGP from ClinVar; IAGP from OMIM; IAGP from ClinVar PMID:25741868; 1 more

Identifier: DOID:9009267
Synonyms: MRMNS
Parent terms: is a syndrome; is a neuromuscular disease
